RAD3
Saccharomyces cerevisiae, YeastEnrichr library PPI Hubs BioGRID 2018

Set type: interaction partners of the named gene

Genes (52):
AAC1, AAC3, ACO1, ASC1, ATP3, CCL1, CDC19, CLU1, DBP5, ECM29, GCN1, GCN20, GPP1, GPP2, GTF2H2, HXT6, IDH2, ISW1, KIN28, LSC1, MDH1, MED11, MET18, MSH2, NAB2,
NCP1, ORC1, RAD14, RAD2, RAD26, RPN1, RPN10, RPN8, RPT3, RPT6, SPT10, SSB2, SSL1, SSL2, TFA1, TFA2, TFB1, TFB2, TFB3, TFB4, THI22, TUB1, TUB3, VMA1, YBR184W,
YDJ1, YRA1
